Organism: Homo sapiens
Source: Enrichr library BioPlex 2017
Set type: proteins that physically interact with the named protein or belong to its complex
Resource: http://bioplex.hms.harvard.edu/

Genes (15):
ADGRV1, CELSR1, CELSR2, EEF1A2, FAT1, FAT4, FREM2, HBA2, LRP5, MADD, NRP2, PCDH7, TAF7, UBR1, UBR2

Gene set: NXPH2
